# mRNA export from nucleus

Organism: Dictyostelium discoideum
Source: Gene Ontology annotations
Aspect: biological process
Evidence codes: IBA biological aspect of ancestor; IEA electronic annotation; ISS sequence or structural similarity

The directed movement of mRNA from the nucleus to the cytoplasm.

Genes annotated directly (5):
- prmt1 (protein arginine methyltransferase): acts upstream of or within, ISS
- DDB_G0278851 (hypothetical protein): involved in, IEA; IBA
- DDB_G0276031 (WD40 repeat-containing protein): involved in, IEA; IBA
- nup107 (nucleoporin 107): acts upstream of or within, ISS | involved in, IBA
- DDB_G0269502 (hypothetical protein): acts upstream of or within, ISS

Genes annotated directly: involved in, IBA (15):
thoc6 DDB_G0285363 DDB_G0279039 nup85 DDB_G0288073 DDB_G0274789 ncbp2 DDB_G0293878 DDB_G0293534 thoc7 thoc1 DDB_G0285361 DDB_G0288355 DDB_G0267642 DDB_G0279367

Genes annotated directly: involved in, IEA (4):
DDB_G0287633, DDB_G0289573, ncbp1, thoc2

Further genes annotated to more specific terms (10):
DDB_G0267918, DDB_G0274327, DDB_G0279663, DDB_G0284241, helC, nup133, nup93, rae1, ranA, ranB

Identifier: GO:0006406
Synonyms: mRNA export from cell nucleus; mRNA export out of nucleus; mRNA transport from nucleus to cytoplasm; mRNA-nucleus export
Parent terms: is a RNA export from nucleus; is a mRNA transport; part of gene expression
Child terms with annotated genes: poly(A)+ mRNA export from nucleus (13); mRNA export from nucleus in response to heat stress (1)
